Small interfering RNA (siRNA) biogenesis
Homo sapiens, Harmonizome dataset Reactome Pathways 2014

Link: http://www.reactome.org/PathwayBrowser/#/R-HSA-426486
Set type: pathway

Genes (9):
AGO1, AGO2, AGO3, AGO4, DICER1, PRKRA, TARBP2, TSN, TSNAX
